Organism: Homo sapiens
Source: miEAA, GO Annotations indirect mature

microRNAs (1):
hsa-miR-92a-3p

microRNA set: acylglycerone-phosphate reductase activity (GO:0000140)
